Gene set: Muscle tendon junction
Species: Homo sapiens
Database: Enrichr library Jensen COMPARTMENTS
Set type: proteins located in a subcellular compartment
Resource: http://compartments.jensenlab.org/

Genes (113):
ACTG1, ACYP2, AKR1C4, AKTIP, ALDH1A2, ASB2, ATP5MC3, CAV3, CCN5, CEMIP2, CHAT, CIB1, CIB2, CLTC, CLTCL1, COL13A1, COL14A1, COL1A2, COL22A1, COL6A1, COL6A2, COL6A3, COMP, CYP26A1, DAG1,
DMD, DMPK, DNM2, DSP, DTNA, ETV4, FGF4, FGF8, FLNA, FLNC, FMOD, GAS2, GDF5, GJA1, GJB6, GLS, GNL3, ILK, ITGA3, ITGA7, ITGB1, KIF5B, KLHL41, LAMA1, LAMA2,
LAMB2, LAPTM4A, LAX1, LDB3, LHB, LOXL3, LUM, MACF1, MATN3, MKX, MMP11, MRPL58, MYH1, MYH7B, MYOT, MYOZ1, NEB, NES, NOTUM, PABPN1, PARVB, PDLIM1, PDLIM5, PES1, PGM1,
PGM5, PLEC, PODXL, PRG4, PXN, RBM6, SCX, SGCD, SLC25A4, SNTA1, SNX5, SPRY1, SSPN, SURF1, SV2B, SYNC, SYNM, TCAP, TGFBI, TGFBR3, THBS4, TLN1, TLN2, TNC, TNMD,
TNXB, TOMM22, TPM1, TSPAN4, TTN, UBE2D3, UTRN, VAMP5, VASP, VCL, WNT2, XIRP1, XIRP2
